Disease: leukoencephalopathy with vanishing white matter 5
Species: Mus musculus
Database: Alliance of Genome Resources disease annotations
Description: A leukoencephalopathy with vanishing white matter that has material basis in homozygous or compound heterozygous mutation in the EIF2B5 gene on chromosome 3q27.
Identifier: DOID:0070367
Synonyms: CLE; Cree leukoencephalopathy; VWM5
Parent terms: is a leukoencephalopathy with vanishing white matter
Evidence codes: IEA electronic annotation

Associated genes (1):
- Eif2b5 (eukaryotic translation initiation factor 2B, subunit 5 epsilon): implicated via orthology, IEA based on EIF2B5 (Hsa)
